# GO0005844 polysome

Organism: Mus musculus
Source: miEAA, miRWalk GO mature

microRNAs (17):
mmu-let-7b-5p, mmu-miR-149-5p, mmu-miR-15a-5p, mmu-miR-181a-5p, mmu-miR-1a-3p, mmu-miR-223-3p, mmu-miR-26a-5p, mmu-miR-297a-5p, mmu-miR-301b-3p, mmu-miR-30a-3p, mmu-miR-30e-5p, mmu-miR-324-3p, mmu-miR-340-5p, mmu-miR-362-5p, mmu-miR-541-5p, mmu-miR-758-3p, mmu-miR-9-5p
